Organism: Rattus norvegicus
Source: Alliance of Genome Resources disease annotations
Evidence codes: IEA electronic annotation

Associated genes (1):
- Glis3 (GLIS family zinc finger 3): implicated via orthology, IEA based on GLIS3 (Hsa), Glis3 (Mmu)

Disease: neonatal diabetes mellitus with congenital hypothyroidism
A neonatal diabetes that is characterized by intrauterine growth retardation, hypothyroidism and onset of nonimmune diabetes mellitus within the first few weeks of life, and that has material basis in homozygous or compound heterozygous mutations in the GLIS3 gene on chromosome 9p24.
Identifier: DOID:0060638
Synonyms: NDH; NDH syndrome
Parent terms: is a congenital hypothyroidism; is a autosomal recessive disease; is a neonatal diabetes mellitus
